Organism: Homo sapiens
Source: MSigDB 2026.2.Hs, GO biological process

Members (424):
A1BG AANAT ABCC8 ACE ACTN2 ADCY1 ADCY2 ADCY3 ADCY4 ADCY5 ADCY6 ADCY7 ADCY8 ADCY9 ADIPOQ ADIPOR1 AGRP AGT AGTR1 AGTR2 AGTRAP AHCYL1 AHSG AKT1 AKT2
AKT3 ALAS1 ALPL AP3S1 APC APPL1 APPL2 AREG ASS1 ATP2B1 BAIAP2 BCAR1 BCAR3 BGLAP BLVRB BMP7 BSG BTG2 C1QTNF12 C2CD5 CA2 CA3 CACNA2D3 CACYBP CAD
CAMK2A CAPN10 CARTPT CAT CAV1 CAV2 CBS CCNA2 CDC6 CDO1 CEACAM1 CELA2A CFL1 CFLAR CHUK CITED1 COL1A1 COL3A1 CPEB1 CPEB2 CPS1 CREB1 CRHBP CRHR1 CRHR2
CRK CRY1 CRY2 CSF2RA CSH1 CSH2 CSHL1 CSK CTSD CUL3 CUL7 CXCL12 CYBA CYBB CYC1 CYP11A1 CYP11B1 CYP11B2 DAG1 DDR2 DENND4C DNAI1 ECHDC3 EDN1 EDNRA
EDNRB EEF2K EGR1 EIF2B1 EIF2B2 EIF2B3 EIF2B4 EIF2B5 EIF6 ENPP1 ENSG00000274276 EPRS1 EREG ERFE ERRFI1 F7 FABP3 FAT1 FBN1 FBP1 FBXW8 FER FFAR3 FOS FOXC2
FOXE1 FOXO1 FOXO4 FUT7 FYN G6PC1 GAB1 GAL GALP GCG GCGR GCK GCLC GDF15 GH1 GH2 GHR GHRHR GHRL GHSR GKAP1 GLP1R GLP2R GNAI1 GNAS
GNRH1 GNRHR GNRHR2 GOT1 GPER1 GPLD1 GPR173 GRB10 GRB14 GRB2 GRIA1 GSK3A GSK3B GSTP1 HADH HDAC5 HDAC9 HMGCS2 HNF4A HRAS HSD11B2 IDE IGF1 IGF1R IGF2
IGFBP1 IGFBP5 IL10 IL1B INHBA INHBB INPP5K INS INSIG1 INSIG2 INSR INSRR IRS1 IRS2 IRS4 ITGB3 JAK1 JAK2 JAK3 JUND KANK1 KAT2B KBTBD2 KCNQ1 KL
KLF1 KLF11 KLF15 KLF2 KLF3 KLF4 KLF5 LEP LEPROT LHCGR LPIN1 LPIN2 LPIN3 LRP5 LRP6 LTA4H LYN MAP1B MAP3K7 MAPK1 MAPK3 MAPKAP1 MAS1 MBD5 MC4R
MDM2 MEAK7 MGARP MIR103A1 MIR107 MIR1271 MIR143 MIR145 MIR15B MIR195 MIR27B MIR379 MSTN MTCL2 MTOR MYO5A MZB1 NCK1 NCOA1 NCOA2 NDEL1 NEFL NFE2L2 NFKB1 NKX6-1
NONO NPPA NPR2 NR1H4 NR4A1 NR4A2 NR4A3 NR5A1 NUCKS1 NUDC OGT OPRK1 OSBPL8 OTC OTOP1 OXT PAK1 PARP1 PCK1 PCK2 PCSK9 PDE3B PDK2 PDK4 PDPK1
PHEX PHIP PID1 PIK3C2A PIK3CA PIK3R1 PIK3R2 PIK3R3 PIP4K2A PIP4K2B PIP4K2C PKLR PKM PLA2G1B PLA2G2A PLCB1 PLN PNPLA3 PNPT1 POMC POR POU4F2 PPARA PPARG PPP3CA
PRKAA1 PRKACA PRKAR1A PRKAR1B PRKAR2A PRKAR2B PRKCA PRKCB PRKCD PRKCG PRKCI PRKCQ PRKCZ PRKD1 PRKDC PRLH PTK2 PTPN1 PTPN11 PTPN2 PTPRE PXN RAB10 RAB13 RAB31
RAB8A RAF1 RARRES2 RB1 RBX1 REG1A REG1B REG3A REG3G RELA RETN RHOQ ROCK1 ROCK2 RPS6KB1 SCNN1A SCNN1B SCNN1D SCNN1G SELENOS SESN3 SH2B2 SHC1 SHOC2 SIK2
SIRT1 SLC22A12 SLC24A4 SLC25A33 SLC26A6 SLC27A1 SLC27A4 SLC2A1 SLC2A4 SLC30A10 SLC34A1 SLC39A14 SLC9A1 SMAD3 SNX5 SOCS1 SOCS2 SOCS7 SORBS1 SORL1 SORT1 SOS1 SOS2 SP1 SP7
SRC SRD5A1 SRD5A2 SREBF1 SRSF4 SRSF5 SRSF6 STAT1 STAT2 STAT3 STAT4 STAT5A STAT5B STAT6 STC2 STXBP4 SYAP1 TAT TBC1D4 TCF12 TFF1 TGFB1 TGFBR3 TIMP1 TNFRSF11A
TNS2 TOP1 TRARG1 TRIB3 TRIM16 TRIM24 TRPV4 TSC1 TSC2 TSHR TYK2 UCN2 UCP2 UCP3 UPRT USF1 VAMP2 VWA2 XBP1 YWHAG ZBED3 ZBTB7B ZDHHC7 ZFP36L1

Gene set: GOBP_RESPONSE_TO_PEPTIDE_HORMONE
response to peptide hormone
Exact source: GO:0043434
